Organism: Caenorhabditis elegans
Source: Alliance of Genome Resources disease annotations
Evidence codes: IEA electronic annotation

Associated genes (1):
- tbc-2 (PH domain-containing protein): implicated via orthology, IEA based on TBC1D2B (Hsa)

Disease: neurodevelopmental disorder with seizures and gingival overgrowth
A syndrome characterized by a variable phenotype primarily including seizures, gingival overgrowth, a prominent mandible or cherubism, and mental deterioration that has material basis in homozygous or compound heterozygous mutation in the TBC1D2B gene on chromosome 15q24. Other more variable features include coarse facial features, optic atrophy, sensorineural hearing loss, ataxia, hypotonia, delayed development or developmental regression, cerebellar or cerebral atrophy, and enlarged brain ventricles.
Identifier: DOID:0070651
Synonyms: NEDSGO
Parent terms: is a autosomal recessive disease; is a epilepsy; is a syndrome; is a gingival overgrowth; is a Neurodevelopmental Disorders
